# uterine seam cell(WBbt:0006789)

Organism: Caenorhabditis elegans
Source: WormEnrichr library Anatomic Associations WormBase 2018
Set type: genes associated with an anatomical structure

Genes (28):
- aff-1 (Cell fusion protein aff-1)
- ags-3 (Activator of G protein signaling;TPR_REGION domain-containing protein;Tetratricopeptide repeat protein 28)
- apl-1 (Amyloid-beta-like protein)
- bro-1 (Core-binding factor subunit beta homolog bro-1)
- csb-1 (DNA repair and recombination protein RAD54-like)
- dhs-21 (L-xylulose reductase)
- egl-13 (HMG box domain-containing protein;Transcription factor egl-13)
- egl-26 (Egg-laying defective protein 26)
- eps-8 (SAM domain-containing protein;SH3 domain-containing protein)
- exc-9 (Cysteine-rich protein 1)
- him-4 (EGF-like domain-containing protein;Ig-like domain-containing protein)
- hsp-43 (SHSP domain-containing protein)
- inx-11 (Innexin;Innexin-11)
- kcc-2 (K+/Cl-Cotransporter)
- let-805 (Fibronectin type-III domain-containing protein;SHOCT domain-containing protein)
- lin-11 (Protein lin-11)
- mua-6 (Intermediate filament protein ifa-2)
- nas-21 (Zinc metalloproteinase-like protein nas-21)
- nas-22 (Zinc metalloproteinase nas-22)
- nas-5 (Zinc metalloproteinase nas-5)
- nck-1 (NCK (Non-Catalytic region of tyrosine Kinase) adaptor protein family)
- nhr-67 (Nuclear hormone receptor family member nhr-67)
- ocr-2 (Ion transport domain-containing protein)
- pes-8 (Patterned Expression Site)
- ptc-3 (Protein patched homolog 3)
- rrc-1 (GTPase-activating protein rrc-1)
- smf-1 (NRAMP-like transporter smf-1)
- ten-1 (EGF-like domain-containing protein;Teneurin-1;Tox-GHH domain-containing protein)
